Organism: Danio rerio
Source: Gene Ontology annotations
Aspect: biological process
Evidence codes: IBA biological aspect of ancestor; IMP mutant phenotype

Genes annotated directly (5):
- ache (acetylcholinesterase (Yt blood group)): acts upstream of or within, IMP PMID:15136152
- slc17a6a (solute carrier family 17 member 6a): involved in, IBA
- slc17a6b (solute carrier family 17 member 6b): involved in, IBA
- slc17a7b (solute carrier family 17 member 7b): involved in, IBA
- slc17a8 (solute carrier family 17 member 8): acts upstream of or within, IMP PMID:18305245 | involved in, IBA

Further genes annotated to more specific terms (51):
abhd17ab, abhd17c, arhgap32a, arhgap32b, arhgap33, arhgap44a, arhgap4b, camk1a, caprin2, ccdc141, clstn1, clstn2a, clstn2b, clstn3, cpeb3, ctnna2, cttnbp2, ephb3a, gan, grid1a, grid1b, grid2, lin7a, lrrc4ba, lrrc4bb,
lzts3a, lzts3b, mycbp2, negr1, obsl1b, pdzd11, si:zfos-741a10.3, sipa1l1, slitrk1, slitrk2, slitrk3b, slitrk4, slitrk5b, slitrk6, smn1, srgap1a, srgap2, srgap3, srpx2, tanc1a, tecpr2, tlcd3ba, tlcd3bb, tncb, vcam1a,
vps35

GO term: regulation of synapse structure or activity
Any process that modulates the physical form or the activity of a synapse, the junction between a neuron and a target (neuron, muscle, or secretory cell).
Identifier: GO:0050803
Parent terms: is a regulation of biological quality
Child terms with annotated genes: regulation of synapse organization (51)
